Organism: Rattus norvegicus
Source: Gene Ontology annotations
Aspect: molecular function
Evidence codes: IBA biological aspect of ancestor; IDA direct assay; IEA electronic annotation; IMP mutant phenotype; IPI physical interaction; ISO sequence orthology; ISS sequence or structural similarity

Genes annotated directly (13):
- Ccdc47 (coiled-coil domain containing 47): contributes to, IBA; ISO | enables, ISS; IEA; ISO
- Cdc123 (cell division cycle 123): enables, ISS; IBA
- Fkbp8 (FKBP prolyl isomerase 8): enables, IBA; IEA; ISO
- Hsp90aa1 (heat shock protein 90 alpha family class A member 1): enables, IDA PMID:12755697; IEA; ISO
- Hsp90ab1 (heat shock protein 90 alpha family class B member 1): enables, IMP (part of protein folding) PMID:17517623; IEA; ISO
- Hspa5 (heat shock protein family A (Hsp70) member 5): enables, IPI with Tg PMID:11884402; IBA; IEA; ISO
- Hspa8 (heat shock protein family A (Hsp70) member 8): enables, IDA PMID:11133993; IBA; IEA; ISO
- Hspb1 (heat shock protein family B (small) member 1): enables, ISS; ISO
- Pdcl3 (phosducin-like 3): enables, IDA PMID:27496612; IBA; ISO
- Ric3: enables, IBA; IEA; ISO
- Ric8a (RIC8 guanine nucleotide exchange factor A): enables, IDA PMID:31155309; IDA PMID:32126208; IBA; IEA; 1 more
- Ric8b (RIC8 guanine nucleotide exchange factor B): enables, ISS; IBA; ISO
- St13 (ST13, Hsp70 interacting protein): enables, IDA PMID:9183013

Genes annotated directly: enables, IEA; ISO (18):
- Ahsa1 (activator of Hsp90 ATPase activity 1)
- Calr (calreticulin)
- Calr3 (calreticulin 3)
- Cct2 (chaperonin containing TCP1 subunit 2)
- Cct3 (chaperonin containing TCP1 subunit 3)
- Cct4 (chaperonin containing TCP1 subunit 4)
- Cct5 (chaperonin containing TCP1 subunit 5)
- Cct7 (chaperonin containing TCP1 subunit 7)
- Cct8 (chaperonin containing TCP1 subunit 8)
- Clgn (calmegin)
- Coa3 (cytochrome C oxidase assembly factor 3)
- Cox14 (cytochrome c oxidase assembly factor COX14)
- Dnaja3 (DnaJ heat shock protein family (Hsp40) member A3)
- Dnajb11 (DnaJ heat shock protein family (Hsp40) member B11)
- Hsp90b1 (heat shock protein 90 beta family member 1)
- Hspb6 (heat shock protein family B (small) member 6)
- Nmnat3 (nicotinamide nucleotide adenylyltransferase 3)
- Zmynd10 (zinc finger, MYND-type containing 10)

Genes annotated directly: enables, IBA (13):
Hspa1l Ttc9 Dnajb7 Lyrm7 Dnajb6 Pet100 Psmd9 Hspa13 Hspa14 Hspa9 Dnajb3 Hspa2 Dnlz

Genes annotated directly: enables, ISO (19):
Anp32e, Aplf, Atpaf2, Cct6a, Cct6b, Cd74, Cmc1, Cox19, Dnajb1, Hypk, Khsrp, Mesd, Pdia3, Pdilt, Pfdn2, Serpinh1, Tapbp, Tcp1, Wipf1

Genes annotated directly: enables, IBA; ISO (5):
Dnajb8, Hspa1a, Hspa1b, Pfdn1, Tsc1

Genes annotated directly: enables, IEA (5):
AABR07048992.1 Hspe1 Haus8l2 Hspd1l2 Wdr83os

Further genes annotated to more specific terms (10):
Cct8l2, Clpx, ENSRNOG00000065543, ENSRNOG00000065699, ENSRNOG00000070967, Hspd1, Hspd1l1, Lonp1, Tor1a, Trap1

GO term: protein folding chaperone
Binding to a protein or a protein-containing complex to assist the protein folding process.
Identifier: GO:0044183
Synonyms: protein binding involved in protein folding
Parent terms: is a molecular_function
Child terms with annotated genes: ATP-dependent protein folding chaperone (23)
